chrX 52378121 52422515
Mus musculus, miEAA, miRBase Cluster precursor

microRNAs (2):
mmu-mir-6384, mmu-mir-717
